retrotransposition
Saccharomyces cerevisiae S288C, Gene Ontology annotations

A type of transposition in which a transposable element (transposon) copies and pastes itself into a different genomic location by transcription and convertsion of the transcribed RNA back into DNA through reverse transcription.

Identifier: GO:0032197
Synonyms: Class I transposition; retrotransposon transposition; RNA-mediated transposition; transposition via RNA intermediate; transposition, RNA-mediated
Parent terms: is a transposition
Aspect: biological process
Evidence codes: IMP mutant phenotype

Genes annotated directly (3):
- DBR1 (RNA lariat debranching enzyme): involved in, IMP PMID:10652222
- YGR109W-A (gag protein): involved in, IMP PMID:17442718
- YIL082W: involved in, IMP PMID:17442718
